Organism: Homo sapiens
Source: ChEA3 tissue library, endocrine glands
Content: genes co-expressed with the factor in samples of this tissue

Co-expressed genes (300):
RNF26, RCN1, ANKRD18B, LRRC20, APOBEC3B, FAM86C1P, API5, TAF5L, TMED6, P2RY6, MLLT11, TUBA1C, LMNB2, RRM1, LY6K, NUCLEOLIN, NUS1P2, HDGF, SUV39H1, HMGB1, SAPCD2, ZNF488, TPBGL, WNT10B, IK,
KLC2, CBR3, EEF2KMT, ADSS2, RP11-564D11.3, TFDP1, TCF19, PHB1, PRMT5, HNF1B, EIF2S3, DAP3, NKX2-5, ZIC2, CCT6A, KRT81, CCNQ, SLC7A5, RP11-381E24.1, GPR55, BCO1, PKN3, S1PR5, NYX, GALNT14,
SCGB1A1, MDC1, MGAT5B, PAX2, IRAK1, RHBDL3, PSMD2, RPS6KA4, GBX2, FADD, NUS1, MYH16, GNRHR2P1, SNX18P7, ALPK2, ANKRD40, REXO4, RCC2, ZWINT, USP10, SKA3, ERLEC1P1, SLC17A3, CDRT15, CCT3,
CHSY3, NECTIN1, ANKRD18EP, B4GALNT1, GNPNAT1, PSMD3, ELFN2, NOP14, CSE1L, SP140, VARS1, TOMM40, UTP4, WNT7B, NOLC1, MKI67, AC013444.1, MARCHF10, TUBB, LGR5, BMS1, NCAPD2, AHCY, TAS2R2, NOL10,
MTHFD1L, POLR3G, AC023908.1, RAD54B, TTC4, JPT2, KPNB1, PHF19, TMPO, GFER, FOSL1, CTB-60B18.15, MCIDAS, COTL1, ZFP41, RPSAP70, ACTL6A, GOLGA2P10, HGH1, ADISSP, AC027682.1, CNN2P1, PAICS, ZNF598, GEMIN8P4,
ZNF174, TM4SF19-DYNLT2B, GPN1, AC005077.14, WWTR1, ROPN1L, NOMO2, C12orf75, TFAP2A, MCM4, RP5-903E17.2, DHFR, EIF5A, TRPV4, SH3KBP1, WNT5B, PKM, BTBD16, RPS2P5, PTDSS1, CIMIP2C, CCNF, ENO1, AC125634.1, POFUT1,
RP11-356M20.1, NCAPH, ANLN, WDR5, TRNP1, FEN1, S100A16, RRAS2, NCBP2, CFAP47, RP11-1166P10.1, GPR45, CTDNEP1, CHMP6, NUP188, CARM1, MCM6, CEP55, CTD-2008P7.6, RP11-435F17.3, SERTAD4, TIMELESS, ACTR2, CH17-478G19.2, LRRN4,
TDP2, SHCBP1, PTGES3, UGT2B7, LOXL2, AC243790.1, ACTL8, LL0XNC01-240C2.1, DNAJC11, CHRAC1, TM4SF18, METAP1, DHFRP1, SERTM2, RP11-697E2.6, TOR4A, BOP1, CCT4, RP13-685P2.7, MARVELD1, TMEM250, CNIH2, TSLIG3B, ZCCHC18, IPO4,
TYMS, ABCB10, LZTS1, NOB1, XRCC6, OGFRL1, MYBL2, ELK3, CSPG5, FAM86JP, POLDIP2, PRPF31, POP1, IGSF23, AC093724.2, RRS1, UCK2, SLC7A1, TACC3, CGB8, SSRP1, CYP2J2, ADAMTS3, SLCO1B1, SEPTIN2,
KIF18B, NCEH1, DCST1, SLC25A43, FKBP4, MIPEP, RP13-608F4.5, ARHGDIA, HSP90AA1, FBXL19, HNRNPF, PELP1, KIF11, AIDA, HNRNPU, ST3GAL1P1, EPRS1, SMC3, NME2, GPATCH4, FOXM1, MYG1, CCNA2, MICE, GPAA1,
RP11-49I11.3, CES1P2, CIZ1, RPUSD1, SMC1A, SACK1D, NCAPG, SF3B4, FIGNL1, RP3-461F17.3, RP11-611O2.3, PTCHD3P1, PLEC, RP11-146E13.5, RP11-27I1.4, FTSJ3, FAM187A, BRCC3, RP11-438J1.1, ODF2, PSMD7, EIF3B, KCNMA1, RP11-989E6.13, GCLM,
CPNE7, METTL13, ARMC1, ZNRF2P2, RP11-392E22.5, UHRF1, HNRNPAB, ATIC, NIN, WBP11, GLE1, CDCA8, AC092573.2, BRD3OS, ANP32B, UBASH3B, RP11-69H7.2, PTMA, USP14, AC018804.6, CHD1L, RP11-231P20.5, POPDC3, MRPL9, OR1F1

Transcription factor: PA2G4 (proliferation-associated 2G4)
